negative regulation of Kit signaling pathway
Gallus gallus, Gene Ontology annotations

Any process that stops, prevents or reduces the frequency, rate or extent of Kit signaling pathway.

Identifier: GO:1900235
Synonyms: down regulation of Kit signaling pathway; down regulation of stem cell factor receptor signaling pathway; down regulation of stem cell factor signaling pathway; down-regulation of Kit signaling pathway; down-regulation of stem cell factor receptor signaling pathway; down-regulation of stem cell factor signaling pathway
Parent terms: is a negative regulation of cytokine-mediated signaling pathway; is a regulation of Kit signaling pathway
Regulates: negatively regulates Kit signaling pathway
Aspect: biological process
Evidence codes: IEA electronic annotation

Genes annotated directly (1):
- SH2B3 (SH2B adaptor protein 3): involved in, IEA
